Relations of Homo sapiens PRSS3 in MSigDB transcription factor motif sets, through Pathway Commons

PRSS3 has its expression controlled by GATA1; PTF1A; TCF3.